Organism: Homo sapiens
Source: ChEA3, ARCHS4 co-expression library
Content: the 300 genes whose expression follows the factor's most closely across public RNA-seq samples

Co-expressed genes (300):
MAP6 RPS15AP38 CNIH2 ISLR2 UNCX MAP1B CTXN1 GPC2 KIF5C ELAVL3 FOXG1 LHX5 EOMES RPL17P25 MEX3A EMX2 CELF5 ZIC4 EFS NHLH1 TUBA1A DPYSL4 ANO8 FEZF2 DDAH2
INA BARHL2 PHF21B DTX3 ZIC1 UCHL1 HNRNPA1P40 APC2 DNAAF4 DMRTA2 STMN2 RPL13 SSBP3 GTF2IP1 MPP3 NAT14 NDN POU3F3 TCAF1 LINGO1 RPL27AP8 ELAVL4 GPM6A RPL36AP39 GDF11
RPS15AP11 EMX1 RPL17P37 MAB21L3 FAM171A2 SVBP H3P6 LEMD1 ZSCAN18 GDAP1L1 NPIPA3 DALRD3 LENG9 ATP6V1G2 ZFHX2 CASTOR3P SINHCAFP3 GAP43 PPDPF GNG8 KIAA0408 SCRT1 RPL36AP43 KLHL35 ZNF48
REEP2 ZNF618 GLI3 GJD2 STMN4 TTC3 DYNLT2B SYT5 GALNT8 ZFHX4 TUBB2B WNT7B TTC9B NEDD8 DCC STMN3 DPYSL3 ELFN1 VPS37D PCGF2 TBR1 DPYSL5 CHST8 CDK5R2 PPP1R17
GPR153 INSM1 CCDC74A KLHDC8B HES4 PRDM16 SOX12 TENM4 IL17RD NAV1 NACAD CENPV MYT1 FZD3 BRSK2 TMSB15A CNTFR GDI1 COPS9 ST8SIA2 CDKN1C ZNF579 CDH4 MTND3P25 CAMK2N2
CACNB3 TMEM121B MTCO2P2 ARK2C BASP1 GAL3ST4 RPL38P3 RPL37P6 H3C9P RND2 SBK1 PRR36 ENHO DRC5 LRRC4B CCDC34 SOX1 FNDC5 CLIP3 MAGED4B PALM GAREM2 TMEM200C STAG2 TSPAN18
SEPTIN3 NKAIN4 NPM1P40 ARMCX7P SPINK9 H3P36 ZNF302 TMEM200B TCEAL5 RPS16P9 TRH AGPAT4 RSPO3 FEZF1 HSD11B1L TAGLN3 FXYD6 GDF1 RNF122 PGM5P2 TAFA5 UBE2R2 KHDRBS3 FBLL1 CPT1C
SMARCA4 BEGAIN CABP7 CCDC184 ATCAY CRB2 OSCP1 CELF3 PTH2 RPS27P14 B3GAT1 REC8 LUC7L3 MORN4 SORCS2 CNGB1 SREK1IP1 ARHGAP33 TUBAP2 HTATSF1P1 DLK1 RPL34P1 DENND6B SOBP CCDC112
RACK1 MIDN SOX11 NKAIN1 SERF1B CRMP1 ZC3H8 ZNF775 SNRPFP1 AMPH NCAM1 IFT27 METRN NLGN2 H3-3A RPS27P15 MSANTD3-TMEFF1 PCDHA13 FAM219A APLP1 HMGB1P5 BTBD17 CTNND2 ENO2 GNG3
IGSF21 CDH12P4 H2BW2 IGF2BP2 RPL17P20 ZNF608 BOC DRAXIN APBB1 LRRC55 CCDC177 PCBP4 NIPSNAP1 KALRN UBL5 ARHGEF9 HCN3 RPL17 INSM2 RPS15A C2CD4C SANBR RPS3AP42 ZNF428 GRIK5
RPS27P25 RPL36AP55 KCNN1 MATCAP1 TPSG1 GNG4 H2AZ2 ADGRB1 TMEM169 TSPAN11 NOVA1 CDH12P1 CDH12P3 CACNG7 OR9Q1 ATAT1 FAM171A1 KIAA1549 CHD7 CNTN2 ANKRD13B ANKRD26 RPL34P34 TBC1D3I BEX2
JPH4 RPS3AP47 GNAS LRRIQ1 NXPH4 SMG9 MAGEF1 BEND5 DIO3 COX17P1 DACH1 RPL17P1 CNTNAP2 DNER ADCY2 MYO16 SYT11 ARL3 TMEM8B SRGAP3 NDUFB11 RPSAP69 FAM227A RAB6B LHX9

Transcription factor: LHX2 (LIM homeobox 2)
